neural crest cell migration involved in autonomic nervous system development
Macaca mulatta, Gene Ontology annotations

Any neural crest cell migration that is involved in autonomic nervous system development.

Identifier: GO:1901166
Parent terms: is a neural crest cell migration; part of autonomic nervous system development
Aspect: biological process
Evidence codes: IBA biological aspect of ancestor; IEA electronic annotation

Genes annotated directly (5):
- FN1 (fibronectin 1): involved in, IEA
- SEMA3A (semaphorin 3A): involved in, IBA
- SEMA3F (semaphorin 3F): involved in, IBA; IEA
- NRP2 (neuropilin 2): involved in, IEA
- PHOX2B (paired like homeobox 2B): involved in, IEA
